# RBMX

Organism: Homo sapiens
Source: miEAA, NPInter mature

microRNAs (87):
hsa-miR-3121-3p, hsa-miR-369-3p, hsa-miR-452-3p, hsa-miR-196b-3p, hsa-miR-483-3p, hsa-miR-590-3p, hsa-miR-299-3p, hsa-miR-323b-3p, hsa-miR-490-3p, hsa-miR-20a-3p, hsa-miR-331-3p, hsa-miR-224-5p, hsa-miR-1256, hsa-miR-548o-3p, hsa-miR-4259, hsa-miR-362-5p, hsa-miR-629-3p, hsa-miR-136-3p, hsa-miR-338-3p, hsa-miR-1262, hsa-miR-181b-3p, hsa-miR-500b-5p, hsa-miR-4307, hsa-miR-4326, hsa-miR-657,
hsa-miR-374c-5p, hsa-miR-548x-3p, hsa-miR-324-3p, hsa-miR-568, hsa-miR-1202, hsa-miR-4304, hsa-miR-548c-3p, hsa-miR-2113, hsa-miR-200b-5p, hsa-miR-515-3p, hsa-miR-146b-3p, hsa-miR-3156-5p, hsa-miR-3192-5p, hsa-miR-1278, hsa-miR-135a-5p, hsa-miR-4253, hsa-miR-4251, hsa-miR-367-3p, hsa-miR-3119, hsa-miR-4310, hsa-miR-3140-3p, hsa-miR-21-3p, hsa-miR-187-3p, hsa-miR-193b-3p, hsa-miR-30b-3p,
hsa-miR-6504-3p, hsa-miR-664a-3p, hsa-miR-3064-3p, hsa-miR-146a-3p, hsa-miR-3194-5p, hsa-miR-196a-3p, hsa-miR-200c-3p, hsa-miR-135b-3p, hsa-miR-454-3p, hsa-miR-148b-3p, hsa-miR-3190-5p, hsa-miR-519e-3p, hsa-miR-335-3p, hsa-miR-346, hsa-miR-7-2-3p, hsa-miR-126-5p, hsa-miR-609, hsa-miR-655-3p, hsa-miR-409-3p, hsa-miR-589-3p, hsa-miR-429, hsa-miR-539-5p, hsa-miR-3132, hsa-miR-205-3p, hsa-miR-301b-3p,
hsa-miR-487b-3p, hsa-miR-621, hsa-miR-379-3p, hsa-miR-130a-3p, hsa-miR-580-3p, hsa-miR-4676-3p, hsa-miR-1257, hsa-miR-376c-3p, hsa-miR-152-3p, hsa-miR-579-3p, hsa-miR-1265, hsa-miR-329-3p
